Organism: Gallus gallus
Source: Gene Ontology annotations
Aspect: molecular function
Evidence codes: IEA electronic annotation

Genes annotated directly (2):
- MCM8 (minichromosome maintenance 8 homologous recombination repair factor): enables, IEA
- MCM9 (minichromosome maintenance 9 homologous recombination repair factor): enables, IEA

GO term: MutSbeta complex binding
Binding to a MutSbeta mismatch repair complex.
Identifier: GO:0032408
Parent terms: is a mismatch repair complex binding
